# MLL3/4 complex

Organism: Danio rerio
Source: Gene Ontology annotations
Aspect: cellular component
Evidence codes: IBA biological aspect of ancestor; IEA electronic annotation

A protein complex that can methylate lysine-4 of histone H3, and which contains either of the protein subunits MLL3 or MLL4 in mammals, or equivalent in other species.

Genes annotated directly (1):
- kmt2cb (lysine methyltransferase 2Cb): part of, IEA; IBA

Genes annotated directly: part of, IBA (7):
kdm6ba, kmt2ca, pagr1, kdm6bb, kmt2d, kdm6al, kdm6a

Identifier: GO:0044666
Synonyms: Trr/COMPASS-like complex
Parent terms: is a histone methyltransferase complex
